Organism: Xenopus laevis
Source: Gene Ontology annotations
Aspect: molecular function
Evidence codes: IDA direct assay; IEA electronic annotation

Genes annotated directly (1):
- insr.L: enables, IDA PMID:8440175; IEA

GO term: insulin receptor activity
Combining with insulin receptor ligand and transmitting the signal across the plasma membrane to initiate a change in cell activity.
Identifier: GO:0005009
Synonyms: insulin-activated receptor activity
Parent terms: is a transmembrane receptor protein tyrosine kinase activity; is a protein-hormone receptor activity
